Glyoxylate iModulon
Escherichia coli K-12 MG1655, iModulonDB, dataset precise1k

Regulator: Crp and ArcA and ppGpp and Cra and IclR and IHF
Function: Glyxoylate cycle; alternate to TCA cycle
Category: Uncharacterized
Overlap with the known regulon: precision 100%, recall 100%
Method: independent component analysis of an RNA expression compendium
Expression variance explained: 0.21%

Member genes:
- aceB (b4014): malate synthase A [Coenzyme transport and metabolism]
- aceA (b4015): isocitrate lyase [Energy production and conversion]
- aceK (b4016): isocitrate dehydrogenase kinase/phosphatase [Nucleotide transport and metabolism]
